# pum2

Organism: Homo sapiens
Source: Harmonizome dataset GeneRIF Biological Term Annotations
Set type: biological term
Association: gene-biological term associations from literature-supported statements describing functions of genes
Measurement: association by literature curation

pumilio RNA-binding family member 2. This gene encodes a protein that belongs to a family of RNA-binding proteins. The encoded protein functions as a translational repressor during embryonic development and cell differentiation. This protein is also thought to be a positive regulator of cell proliferation in adipose-derived stem cells. Alternate splicing results in multiple transcript variants. [provided by RefSeq, Sep 2013] (NCBI Entrez Gene Database, 23369)

Genes (6):
- DAZL (deleted in azoospermia like)
- DAZ1 (deleted in azoospermia 1)
- RBBP6 (RB binding protein 6, ubiquitin ligase)
- SDAD1 (SDA1 domain containing 1)
- PUM2 (pumilio RNA binding family member 2)
- AURKA (aurora kinase A)
